substance P receptor activity
Homo sapiens, Gene Ontology annotations

Combining with substance P, the peptide Arg-Pro-Lys-Pro-Gln-Gln-Phe-Phe-Gly-Leu-Met, to initiate a change in cell activity.

Identifier: GO:0016496
Parent terms: is a tachykinin receptor activity
Aspect: molecular function
Evidence codes: IBA biological aspect of ancestor; IDA direct assay; IEA electronic annotation; IMP mutant phenotype

Genes annotated directly (1):
- TACR1 (tachykinin receptor 1): enables, IMP PMID:12716968; IDA PMID:1718267; IBA; IEA
